Relations of Homo sapiens RPL23AP32 in curated interaction databases, through Pathway Commons

RPL23AP32 interacts with AATF (BioGRID) [PMID 33961781]; ANKRD50 (BioGRID) [PMID 33961781]; BMS1 (BioGRID) [PMID 33961781]; BRIX1 (BioGRID) [PMID 33961781]; CEBPZ (BioGRID) [PMID 33961781]; CHERP (BioGRID) [PMID 33961781]; DCAF1 (BioGRID) [PMID 33961781]; DDA1 (BioGRID) [PMID 33961781]; DDB1 (BioGRID) [PMID 33961781]; DDX21 (BioGRID) [PMID 33961781]; DDX24 (BioGRID) [PMID 33961781]; DDX27 (BioGRID) [PMID 33961781]; DDX31 (BioGRID) [PMID 33961781]; DDX51 (BioGRID) [PMID 33961781]; DKC1 (BioGRID) [PMID 33961781]; EBNA1BP2 (BioGRID) [PMID 33961781]; FNTA (BioGRID) [PMID 33961781]; FNTB (BioGRID) [PMID 33961781]; FTSJ3 (BioGRID) [PMID 33961781]; GADD45GIP1 (BioGRID) [PMID 33961781]; GZF1 (BioGRID) [PMID 33961781]; H1-1 (BioGRID) [PMID 33961781]; H1-6 (BioGRID) [PMID 33961781]; HERC5 (BioGRID) [PMID 33961781]; LARP1B (BioGRID) [PMID 33961781].
RPL23AP32 interacts with MDM2 (BioGRID) [PMID 33961781]; MOV10 (BioGRID) [PMID 33961781]; MRPL1 (BioGRID) [PMID 33961781]; MRPL13 (BioGRID) [PMID 33961781]; MRPL27 (BioGRID) [PMID 33961781]; MRPL32 (BioGRID) [PMID 33961781]; MRPL40 (BioGRID) [PMID 33961781]; MXI1 (BioGRID) [PMID 25416956]; MYBBP1A (BioGRID) [PMID 33961781]; NAP1L1 (BioGRID) [PMID 33961781]; NAP1L4 (BioGRID) [PMID 33961781]; NAT10 (BioGRID) [PMID 33961781]; NGDN (BioGRID) [PMID 33961781]; NIP7 (BioGRID) [PMID 33961781]; NMNAT1 (BioGRID) [PMID 33961781]; NOC2L (BioGRID) [PMID 33961781]; NOL10 (BioGRID) [PMID 33961781]; NOL8 (BioGRID) [PMID 33961781]; NPM1 (BioGRID) [PMID 33961781]; NPM3 (BioGRID) [PMID 33961781]; NSD1 (BioGRID) [PMID 33961781]; NSD2 (BioGRID) [PMID 33961781]; NVL (BioGRID) [PMID 33961781]; PABPC4L (BioGRID) [PMID 33961781]; PDCD11 (BioGRID) [PMID 33961781].
RPL23AP32 interacts with PRDM15 (BioGRID) [PMID 33961781]; PURA (BioGRID) [PMID 33961781]; RARA (BioGRID) [PMID 33961781]; RBM19 (BioGRID) [PMID 33961781]; RBM28 (BioGRID) [PMID 33961781]; RPL23A (BioGRID) [PMID 33961781]; RPL26L1 (BioGRID) [PMID 33961781]; RPL3 (BioGRID) [PMID 33961781]; RPL4 (BioGRID) [PMID 33961781]; RPS14 (BioGRID) [PMID 33961781]; RPS5 (BioGRID) [PMID 33961781]; RRP8 (BioGRID) [PMID 33961781]; RSL1D1 (BioGRID) [PMID 33961781]; SF3B2 (BioGRID) [PMID 33961781]; SRBD1 (BioGRID) [PMID 33961781]; STAU1 (BioGRID) [PMID 33961781]; STAU2 (BioGRID) [PMID 33961781]; TAF1C (BioGRID) [PMID 33961781]; TAF1D (BioGRID) [PMID 33961781]; TOE1 (BioGRID) [PMID 33961781]; TTF1 (BioGRID) [PMID 33961781]; U2SURP (BioGRID) [PMID 33961781]; URB1 (BioGRID) [PMID 33961781]; URB2 (BioGRID) [PMID 33961781]; YBX1 (BioGRID) [PMID 33961781].
RPL23AP32 interacts with YTHDC2 (BioGRID) [PMID 33961781]; ZC3HAV1 (BioGRID) [PMID 33961781]; ZCRB1 (BioGRID) [PMID 33961781]; ZKSCAN8 (BioGRID) [PMID 33961781]; ZNF121 (BioGRID) [PMID 33961781]; ZNF22 (BioGRID) [PMID 33961781]; ZNF316 (BioGRID) [PMID 33961781]; ZNF317 (BioGRID) [PMID 33961781]; ZNF512 (BioGRID) [PMID 33961781]; ZNF622 (BioGRID) [PMID 33961781]; ZNF629 (BioGRID) [PMID 33961781]; ZNF777 (BioGRID) [PMID 33961781].